# hsa-miR-570

Organism: Homo sapiens
Source: Harmonizome dataset TargetScan Predicted Nonconserved microRNA Targets
Set type: microRNA
Association: target gene-microRNA associations predicted using nonconserved miRNA seed sequences
Measurement: association by computational motif search

microRNA 570. microRNAs (miRNAs) are short (20-24 nt) non-coding RNAs that are involved in post-transcriptional regulation of gene expression in multicellular organisms by affecting both the stability and translation of mRNAs. miRNAs are transcribed by RNA polymerase II as part of capped and polyadenylated primary transcripts (pri-miRNAs) that can be either protein-coding or non-coding. The primary transcript is cleaved by the Drosha ribonuclease III enzyme to produce an approximately 70-nt stem-loop precursor miRNA (pre-miRNA), which is further cleaved by the cytoplasmic Dicer ribonuclease to generate the mature miRNA and antisense miRNA star (miRNA*) products. The mature miRNA is incorporated into a RNA-induced silencing complex (RISC), which recognizes target mRNAs through imperfect base pairing with the miRNA and most commonly results in translational inhibition or destabilization of the target mRNA. The RefSeq represents the predicted microRNA stem-loop. [provided by RefSeq, Sep 2009] (NCBI Entrez Gene Database, 693155)

Genes (894):
TP63, SLC9A6, TLR7, TMEM200A, TRIM24, CATSPERE, CWC22, LIMS1, DPP4, MAP1LC3B2, ACMSD, TRIM60, BRI3, RAPGEF6, PSG11, CFHR2, ABCC4, AGTR2, RSRP1, CEP95, CCL4L1, CCL4L2, KBTBD3, PRDM6, CHSY1,
FANCB, COPA, RBMY1J, ERO1B, MRPL30, PCNX4, BCL2L13, PSG6, PSG9, PAWR, PIH1D2, LYPD1, BPNT1, RBMY1A1, MRE11, MYSM1, U2SURP, CXCL1, RBMY1F, PSIP1, RBMY1E, RBMY1D, CTTNBP2, RBMY1B, AIMP1,
HAUS6, TPMT, FAM221A, KRTAP4-5, CT47B1, SDC2, C9orf78, COBLL1, TYW1B, PLA2G5, RDH11, PTGR3, MRPL52, CYP7A1, ORC2, RAB22A, DGCR2, CXCL2, RGS21, ZNF626, GSTA1, KCNJ1, XKR3, TYW1, SPPL3,
CEP112, HELZ, HBS1L, TM4SF20, TMSB4Y, SC5D, AMPH, WDPCP, TREML4, EIF1AY, CREB1, TENT4B, NR3C1, POLR1F, ANGPTL5, GTF2H2C_2, KRTAP9-2, KRTAP9-4, POLI, MSTN, KIAA0319, GPR19, KRTAP9-8, ARHGEF38, ETNK1,
CHMP2B, LGR5, EIF5A2, ESAM, COQ3, CREM, RFPL4B, METTL15, CNGB1, RAG1, PSG5, NT5C1B, TRMT9B, PDPN, PSG3, CRP, NAP1L2, FAM89A, PHF7, LRRTM4, SMCO1, IFNA14, AKR1D1, IFT81, ALG10,
CEP135, AGO3, FKBP1A, DNAJC6, AK2, NEDD9, ALG10B, CPXCR1, ZNF396, STK17A, ARHGAP28, ZMYM1, APP, SCAPER, ZCCHC9, RGS1, ABRA, NETO2, DMC1, ACSL3, GTF2H2, GPC5, DTWD2, HHIP, NEMP2,
NLRP3, BCCIP, MED10, RAB6D, AVIL, RBM7, TGFBI, IP6K2, QKI, OR2H1, DDX43, APLN, TTF1, KAT6B, RNF146, USP18, HEATR5B, GNAI1, GTF2H2C, PDK2, ZCCHC4, NMI, PIGM, E2F8, TFDP3,
CAMSAP1, SUCLG1, CYB5R2, SIKE1, C7orf57, NPL, LRRC8D, SLC38A2, NCF2, CLDN10, ZNF567, CERS3, DCHS2, TAPT1, DISC1, PARP3, CCDC191, KRTAP26-1, SLC7A11, ADPGK, RFX3, RNLS, TXLNB, DNAAF6, GALT,
SLC5A8, RNF212, HOOK1, MDFIC, COL5A2, SLC39A8, GATB, DAZAP2, NAP1L5, TUBD1, IST1, TMPO, DIPK1B, ACYP2, ANOS1, TCP11L2, AP5M1, NATD1, HEPACAM, SEC14L5, NAE1, KLK2, CCNDBP1, MAB21L3, BNC1,
MIDN, MRPS6, CPA6, SRSF3, CC2D2A, HDDC2, SPDYE3, B3GNT5, C1D, LRRC61, EYA3, FHIP2A, WDR12, IQUB, TMA7, MOSMO, PPEF2, POLR2D, RRM2B, MSL1, CLNK, NMD3, TUBA1B, SHC3, GDI2,
DSEL, DACT1, CCDC152, ZNF519, THSD7B, PBRM1, CD1C, FMR1NB, PGR, PCDH11Y, PCDH11X, RFK, SLC44A1, GART, CCNYL1, ZSCAN25, NPC1, GPR137C, DOCK8, TSLIG3A, XKR8, CNN2, SULT1E1, EED, H2BC5,
HAUS2, GPR63, UBA5, TAC1, PPM1B, FBLIM1, IFNA16, TATDN2, GLOD4, CHD1, ZNF549, INTS7, CSF2RB, DNA2, PARD6B, JPT2, EXOC5, MBLAC2, SDHAF4, ERBB4, DIDO1, RSBN1L, PHYH, KIAA0825, DENND4C,
SNTB2, PSMF1, PDS5B, UQCRQ, ANKRD46, CORO2A, ZBTB44, USP3, P2RY14, SPTLC1, SYTL4, FAM153B, KLHDC1, KIF27, NOTCH2NLA, ADGRE2, ZNF416, RADX, IFNA10, IFNA4, HLA-B, BFSP1, CDH9, IQSEC1, TRPC5OS,
SYDE2, MRC1, AVPR1A, SRY, LYPD6, SLC35F5, PER3, SMIM8, IFNA17, CDK2AP1, ZUP1, FASLG, ZWINT, FBXO43, GANC, LRP2BP, FMR1, CTNNA2, CYP3A4, OPCML, PPM1M, ZFP42, TMED2, SLC25A32, SRP9,
SCN1A, PTS, DDHD2, C1QTNF1, STXBP6, NFS1, TRPM3, NEK2, OR11A1, RBM25, RAD51B, PCDHB12, FLVCR2, ZNF135, CP, MXRA7, SULF1, ANXA2R, YAF2, DNAJC12, DHFR, NDUFB6, XRCC4, KCNA4, CCDC87,
REPS2, HDAC3, RAD51AP2, SPIRE1, ERAP2, CIMIP6, RRP15, WDR41, ALDH9A1, HGF, KDM6A, PSENEN, MAGI3, NIN, IQCH, NRAS, ADH1B, AIF1L, ATG12, ZNF800, FOXI1, TRAM1, SVOP, SDCCAG8, NLN,
C5, PCNA, RPS6KA6, MAPK9, RAG2, VPS13A, FBXO46, UBE2Z, TTC16, FMN2, TEX14, CCDC141, ZFP64, IFNA7, DUT, NEUROD1, CPLANE1, LAMP2, PGM2, LACTB2, USH2A, SPDYE1, PBLD, DIRAS3, SPDYE6,
TAF9, CLEC3A, MIS12, TRPM8, CLIP4, LIMK2, SEC61G, GPR180, FMO4, DLG1, LRRK2, GON7, LINC03122, HTN3, WFDC5, IRS2, TMEM70, HNRNPA3, COQ10B, LRP12, MAGED4B, CHL1, MMP11, TMEM203, POTEF,
CDYL, GAGE1, MAGED4, HAND2, TLK1, KCNJ13, GABRA6, GNE, TDP2, ASB3, RO60, POTEE, ARL6IP6, PSMC6, USP49, SLC15A5, SYNJ1, TBX15, ASPH, GASK1A, TMX4, FAM177A1, LEKR1, LMBR1, PLEKHF2,
BUD23, CACNB4, ABCA9, CFAP69, ST18, CCNH, VCAN, HGSNAT, TCAIM, ANKRD42, GEN1, ATOSA, MEAK7, CAB39L, CASP12, DMXL1, IL23R, DNAAF2, LOX, HEMK1, TRIM4, KLRF1, TCEAL8, RHOH, RPE,
SPRY1, RHOU, LMBRD1, SLC2A2, RLIG1, ICA1L, FBXO30, COL9A1, WNT11, MXD1, CCDC85A, TNFAIP3, CENPF, FAAP24, PCDHB7, SMKR1, MECOM, GCNT2, DCAF12L1, VAV3, ELMOD1, SLC25A17, IFIT1, CHN1, RPL28,
DHX40, SLC30A7, SLC30A5, TFDP1, MEIOC, FAM91A1, DARS2, RNASE4, IL26, MTCL2, SRSF5, MMRN1, DUSP1, TMEM128, NCOA3, MARS2, AKAP7, ADAM10, HTN1, ZNF616, CAND1, TM4SF18, RNFT1, MYO10, JRKL,
COMMD4, RASAL2, UTRN, TMEM117, C1orf74, VNN1, AMACR, TSPAN33, INTS2, TCF21, CRIM1, ADNP2, PRR23B, FAM124B, CALCB, FGFR1, PDIA4, FFAR2, AGFG1, CNTLN, PPP1CB, KIF5B, TRPC1, CLIP1, ZSCAN5A,
ANXA13, DAPP1, SSBP3, IMPG2, E2F7, ANKRA2, ASB11, LSM12, RNF213, CARINH, FAH, CDNF, SLC9D1, GLYAT, EEF2K, TRIP13, FAM32A, OXSR1, CDH6, PTN, TMEM232, PANX1, EN2, KRTAP3-3, LDAF1,
SLC71A2, RPP14, RAD1, AP4E1, SERPINB9, IL10RB, ARMCX5, COCH, SENP2, SLC26A11, SKP1, TAX1BP1, DNAJA3, CHST14, DEPP1, KRTAP9-9, ALDH8A1, ANKRD44, PLCL1, L2HGDH, IBTK, MOB4, PLS1, PALS1, ITGB1BP1,
PEX5L, FAM151B, NTAQ1, ERCC4, SLAIN2, ARHGAP26, ZNF830, FOXP1, HSPE1-MOB4, KMT2C, ARMC1, KLHL42, AAGAB, HAMP, RFLNB, PRP4K, RAPGEF4, ATP6V0D2, CANX, ITCH, CIMAP1A, CALN1, GOSR1, LRRFIP1, RBM4B,
CYB5D2, ATAT1, FYB1, WEE1, TMPRSS11BNL, KCNB1, KCNN3, LRPAP1, CD109, NDRG3, GJA4, KIF18A, LMOD3, TRPM7, EIPR1, SLC8A1, HESX1, PCDH17, SLC35A1, SCP2, MAP4, EID2B, ZSWIM2, FOXP2, BIN1,
GBE1, UBFD1, CDCA8, TMEM39A, TEX36, PSG1, UTF1, ZBTB41, PPP1R2, PHAX, C1orf198, SLC43A3, VRK1, GNAS, IFT46, SNRPD1, SLC26A5, SNRPD3, MYEF2, EFNA5, KNG1, CLEC2D, EML4, PTPN13, PLCD4,
MAP3K1, COL8A2, RSPO3, HDIP1, TSG101, CCNA2, ZXDC, PRR23A, TRIM2, PAXIP1, PCSK5, ARL17A, ARHGAP6, THNSL1, SAMSN1, TLCD5, PRKG1, DCLK1, PDK1, PPM1A, MARCKS, FHL2, F2RL2, TNNI3K, MED19,
ARID1A, SSR1, ATP1B4, YAP1, FDXACB1, TAF7, KCNMB2, LRIT2, PRKCB, OVOL2, TRIM36, FDFT1, C17orf78, OR7D2, TAF1A, ANXA1, ABHD18, RBM24, KCTD9, RIOK3, NAA50, LLPH, RNASE6, GRIA3, PPP4R1,
ASB5, METTL21A, FPGT-TNNI3K, CCNY, ACOT13, PABIR3, UBE2E2, RPGR, ZNF34, PCGF6, UGDH, SERTAD2, HCFC2, SERPINB2, ARL5A, MIS18A, ADAT2, PDCL, TMEM14A, C6orf62, AAAS, CTSK, PTPMT1, PTCH1, ADAM9,
PDE2A, SYNPO2, DCC, TGS1, CCL11, ZNF599, SIRPA, MEAF6, MESD, VPS26A, SMC2, WDR11, RSRC2, DCUN1D1, DOP1B, INTS6, ECT2, SPIN1, ZNF407, DOT1L, H2BW1, DCUN1D2, VWC2, MOXD1, MAGEB18,
CD200, KCNJ3, FOLR2, RAF1, MED17, FABP4, LRRC2, PDLIM4, ZNF230, RBMX, PCDHB3, DNAJC25, UACA, MMGT1, PLCB1, CCK, GUCY1A2, LZTS3, CEMIP2, NHERF1, TIGAR, TVP23B, DGUOK, SERPINB13, GRB10,
CDK17, NET1, VSX1, L3HYPDH, ALDH7A1, OR51E1, FNDC3B, SPTBN1, TPD52L3, STX17, FGF23, USP9X, ESCO2, SGO2, DCP1A, SLC36A4, MPPE1, GCSH, SPICE1, CNMD, SMG7, FABP2, TIGD6, C5orf24, TNFSF11,
PAXBP1, FBXO5, TACC2, PPP1R9A, OAZ2, PRKAG2, FGB, INSIG2, LARP1B, SIPA1L3, BOLL, TENT2, SLC35D1, TUBAL3, DTHD1, CDKL3, TRIM22, MAGEB1, RERGL, FGF14, KIAA1210, TYK2, MAZ, DNAJB6, ANXA7,
LMTK1, SOX5, ENPP4, ENPP5, STAG2, ELF1, PRH2, ZNF619, PMP2, SGMS2, HNRNPUL1, SMIM17, ODAD2, CCDC93, PPIG, DDX59, IL33, HOXD10, MYT1

Link: http://www.targetscan.org/cgi-bin/targetscan/vert_70/targetscan.cgi?mirg=hsa-miR-570
